Organism: Homo sapiens
Source: Harmonizome dataset GeneRIF Biological Term Annotations
Set type: biological term
Association: gene-biological term associations from literature-supported statements describing functions of genes
Measurement: association by literature curation

Genes (249):
MIR424, CITED2, TSLP, SLPI, FOXP3, MMP3, JAK3, TNFSF4, CEACAM5, GPX2, PDE4D, GHSR, HPSE, TIMP1, TGFB2, EGF, SOX10, SCNN1A, LYZ, SOX2, GDF15, NOD2, CASP2, CYSLTR1, MKI67,
NFATC2, FCGR1A, CDKN1B, BCL2, VIP, F2RL1, F11R, C5AR1, KLRK1, CCL17, NOTCH3, LTF, BPIFB1, TGFBR1, PTK2, BNIP3, CCL28, DEFB1, PIGR, GZMB, IL7, SH3GLB1, ADAM17, CCL25, LOX,
SOCS1, IL22, FASLG, NGF, ABCC2, IFNG, ECE1, BBC3, HLA-DQB1, IRF1, HLA-DRB1, STAT1, VDR, TSPAN7, PAX8, ACKR2, MADCAM1, CTTN, CNR1, SLC6A4, IGF1R, IRGM, MME, HTRA1, CD2,
LCN2, CCL11, MMP9, CD8A, NTSR1, ANGPT2, NEWENTRY, ANXA1, TLR5, MUC16, IL23A, CDH1, IL15, SPP1, GCNT3, HRH2, IRF2, MIR155, CD274, FERMT1, ADRB3, HDC, REG3A, CCR10, HGF,
IL1RN, TOP2A, CXCR4, CX3CL1, NOX1, CLEC7A, NCAM1, IL1B, IL2RA, HDAC6, GSTM3, GCRG224, SOCS3, FGF2, PROM1, ITGAE, ANGPT1, CLCA1, BRAF, IL17A, CAMP, GKN1, PGLYRP1, AICDA, CRP,
IL6, CREM, CX3CR1, KIT, FGF7, CD34, CCKBR, PCNA, CHRM3, CFTR, PI3, BMP4, CASP6, NFKB1, CNR2, CCL22, MTHFR, CCL2, MFGE8, STAT5B, OCLN, VEGFA, PROC, PYCARD, HSD17B2,
DEFA5, ALPI, LTC4S, BPIFA1, NOD1, C3AR1, TRPV1, HIF1A, CDKN2A, TJP1, FCGRT, IL33, TNFSF15, SERPINE1, TFF2, TNFRSF11B, CCL24, NTN1, IGF1, NDUFA13, IL10, LGALS1, HMGB1, DMBT1, MIR27A,
DEFB103B, NOTCH1, SCN9A, EGFR, FLG, SDC1, GBP1, TGM2, CXCL10, CYP2C19, BPI, CD1D, UCN, ACTA2, SPINK1, TGFB1, TLR4, EPHA3, PLAU, ADM, NPY2R, CREB1, MIR503, SLC29A2, DEFB4A,
NOS2, HAVCR1, CXCL8, GP2, CXCL12, PTGS2, ATG16L1, TPSAB1, CDH3, TST, FAS, AR, LGALS3, MMP1, CCL5, MTOR, GHRL, JUN, MBL2, BCL2L1, ICOSLG, CAVIN3, CD55, CALB2, AQP4,
HTR4, SHH, CORO1B, PTGS1, CASP7, NRAS, TNFSF14, C3, MIF, KCNJ2, CD209, CXCL17, AHR, GH1, CCR6, BDNF, TNF, IRF9, PPARG, STAT3, TP53, PDGFRA, CCR9, BIRC2

Gene set: mucosal
